cellular response to vitamin E
Rattus norvegicus, Gene Ontology annotations

Any process that results in a change in state or activity of a cell (in terms of movement, secretion, enzyme production, gene expression, etc.) as a result of a vitamin E stimulus.

Identifier: GO:0071306
Parent terms: is a response to vitamin E; is a cellular response to vitamin; is a cellular response to oxygen-containing compound
Aspect: biological process
Evidence codes: IEP expression pattern

Genes annotated directly (4):
- Pparg (peroxisome proliferator-activated receptor gamma): involved in, IEP PMID:11752099
- Col1a1 (collagen type I alpha 1 chain): involved in, IEP PMID:23722449
- Pawr (pro-apoptotic WT1 regulator): involved in, IEP PMID:10428045
- Col2a1 (collagen type II alpha 1 chain): involved in, IEP PMID:23722449
